# sequence-specific mRNA binding

Organism: Candida albicans SC5314
Source: Gene Ontology annotations
Aspect: molecular function
Evidence codes: IBA biological aspect of ancestor

Binding to messenger RNA (mRNA) of a specific nucleotide composition or a specific sequence motif.

Genes annotated directly (1):
- ERF1 (translation termination factor eRF1): enables, IBA

Identifier: GO:1990825
Parent terms: is a mRNA binding
